Structure: QR.a
Species: Caenorhabditis elegans
Database: Alliance of Genome Resources curated wild-type expression
Description: post-embryonic cell of pedigree QR.a
Identifier: WBbt:0007279
Parent terms: is a post-embryonic cell

Genes expressed here (15):
- ani-1 (Anillin-like protein 1): (Nematoda Life Stage, in situ reporter) PMID:25843030
- cam-1 (Tyrosine-protein kinase receptor cam-1): (Nematoda Life Stage, in situ reporter) PMID:10476968; (Nematoda Life Stage, RNA in situ) PMID:25373777
- ceh-20 (Homeobox protein ceh-20): (Nematoda Life Stage, in situ reporter) PMID:15750187
- cor-1 (Coronin-like protein cor-1): (Nematoda Life Stage, in situ reporter) PMID:23784779
- egl-46 (Transcription factor egl-46): (Nematoda Life Stage, in situ reporter) PMID:11274062; (Nematoda Life Stage, in situ reporter) PMID:23946438
- lin-32 (Protein lin-32): (Nematoda Life Stage, in situ reporter) PMID:24589937
- mig-13 (Abnormal cell migration protein 13): (Nematoda Life Stage, in situ reporter) PMID:23784779
- mig-2 (Ras-related C3 botulinum toxin substrate 1;Signal recognition particle protein): (Nematoda Life Stage, in situ reporter) PMID:9298900
- mom-5 (Protein mom-5): (Nematoda Life Stage, RNA in situ) PMID:25373777
- nmy-2 (Myosin-11): (Nematoda Life Stage, in situ reporter) PMID:20929735
- pig-1 (Maternal embryonic leucine zipper kinase): (Nematoda Life Stage, in situ reporter) PMID:16774992
- pry-1 (Axin-like protein pry-1): (Nematoda Life Stage, in situ reporter) PMID:12023307
- sax-3 (Protein sax-3): (Nematoda Life Stage, in situ reporter) PMID:33737394
- toe-2 (Target of ERK kinase mpk-1): (Nematoda Life Stage, in situ reporter) PMID:24961802
- unc-40 (Netrin receptor unc-40): (Nematoda Life Stage, in situ reporter) PMID:8861903
